Phenotype: decreased RNA level during cellular response to UV
Species: Schizosaccharomyces pombe
Database: PomBase single-locus phenotype annotations
Description: A cell phenotype observed in the vegetative growth phase of the life cycle in which the amount of RNA measured in a cell during a cellular response to ultraviolet light is lower than normal. Total RNA or a specific RNA may be affected.
Identifier: FYPO:0003034
Synonyms: decreased RNA level during cellular response to ultraviolet light; decreased RNA level during cellular response to UV during vegetative growth; decreased transcript level during cellular response to UV; reduced RNA level during cellular response to UV
Parent terms: is a decreased RNA level during vegetative growth

Genes whose perturbation gives this phenotype (11):
- atf1 (Atf-CREB family transcription factor Atf1): atf1delta (deletion, transcript expression level) PMID:9154834
- hus1 (checkpoint clamp complex protein Hus1): hus1delta (deletion, transcript expression level) PMID:11073995
- rad1 (checkpoint clamp complex protein Rad1): rad1delta (deletion, transcript expression level) PMID:11073995
- rad17 (RFC-like checkpoint protein Rad17): rad17delta (deletion, transcript expression level) PMID:11073995
- rad26 (ATR checkpoint kinase regulatory subunit Rad26): rad26delta (deletion, transcript expression level) PMID:11073995
- rad3 (ATR checkpoint kinase Rad3): rad3delta (deletion, transcript expression level) PMID:11073995
- rad51 (RecA family recombinase RAD51): rad51-CT2CA (nucleotide_mutation, Not assayed or wild type, transcript expression level) PMID:11073995
- rad9 (checkpoint clamp complex protein Rad9): rad9delta (deletion, transcript expression level) PMID:11073995
- sty1 (mitogen-activated protein kinase Sty1): sty1delta (deletion, transcript expression level) PMID:10954610; sty1delta (deletion, transcript expression level) PMID:9154834; spc1-M13 (unknown, Not assayed or wild type, transcript expression level) PMID:9154834
- uvi15 (tail anchored plasma membrane protein Uvi15): uvi15-promoter-1187--1238 (partial_nucleotide_deletion, Not assayed or wild type, transcript expression level) PMID:10954610; uvi15-promoter-1187--1238 (partial_nucleotide_deletion, Not assayed or wild type, transcript expression level) PMID:12074602; uvi15-promoter--1204--1221 (partial_nucleotide_deletion, Not assayed or wild type, transcript expression level) PMID:12074602; 2 more
- wis1 (mitogen-activated protein kinase kinase Wis1): wis1delta (deletion, transcript expression level) PMID:10954610
